Organism: Canis lupus familiaris
Source: Gene Ontology annotations
Aspect: biological process
Evidence codes: IEA electronic annotation

Genes annotated directly: involved in, IEA (12):
- C3AR1 (complement C3a receptor 1)
- C5AR1 (complement C5a receptor 1)
- CAMK1D (calcium/calmodulin dependent protein kinase ID)
- CCL19 (C-C motif chemokine ligand 19)
- CCL21 (C-C motif chemokine ligand 21)
- CCR7 (C-C motif chemokine receptor 7)
- DAPK2 (death associated protein kinase 2)
- IL23A (interleukin 23 subunit alpha)
- MCU (mitochondrial calcium uniporter)
- MOSPD2 (motile sperm domain containing 2)
- RAC2 (Rac family small GTPase 2)
- THBS4 (thrombospondin 4)

GO term: positive regulation of neutrophil chemotaxis
Any process that increases the frequency, rate, or extent of neutrophil chemotaxis. Neutrophil chemotaxis is the directed movement of a neutrophil cell, the most numerous polymorphonuclear leukocyte found in the blood, in response to an external stimulus, usually an infection or wounding.
Identifier: GO:0090023
Parent terms: is a positive regulation of granulocyte chemotaxis; is a regulation of neutrophil chemotaxis; is a positive regulation of neutrophil migration
Regulates: positively regulates neutrophil chemotaxis
